Organism: Mus musculus
Source: miEAA, miRBase Seed family mature

microRNAs (1):
mmu-miR-122-5p

microRNA set: GGAGUGU
